Disease: distal myopathy with anterior tibial onset
Species: Danio rerio
Database: Alliance of Genome Resources disease annotations
Description: A distal myopathy that is characterized by onset at 14-28 years of age starting first in the anterior tibial muscles and involving both upper and lower proximal muscles that has material basis in homozygous mutation in the gene encoding dysferlin (DYSF) on chromosome 2p13.
Identifier: DOID:0111187
Synonyms: distal muscular dystrophy with anterior tibial onset; DMAT
Parent terms: is a autosomal recessive disease; is a distal myopathy
Evidence codes: IEA electronic annotation

Associated genes (1):
- dysf (dysferlin, limb girdle muscular dystrophy 2B (autosomal recessive)): implicated via orthology, IEA based on DYSF (Hsa)
